Amyotrophic lateral sclerosis susceptibility to
Mus musculus, miEAA, MNDR precursor

microRNAs (1):
mmu-mir-206
